Organism: Homo sapiens
Source: miEAA, miRTarBase mature

microRNAs (10):
hsa-miR-4484 hsa-miR-4709-3p hsa-miR-4768-5p hsa-miR-4787-3p hsa-miR-491-3p hsa-miR-6074 hsa-miR-6809-3p hsa-miR-6833-3p hsa-miR-6845-3p hsa-miR-6873-3p

microRNA set: PTCH2
